Pathway: PID_CDC42_PATHWAY
Species: Rattus norvegicus
Database: MSigDB C2, Enrichment Map gene sets
Note: members projected from human orthologs

Genes (65):
- Arpc5 (actin related protein 2/3 complex, subunit 5)
- Pld1 (phospholipase D1)
- Pak4 (p21 (RAC1) activated kinase 4)
- Arhgdia (Rho GDP dissociation inhibitor alpha)
- Ctnna1 (catenin alpha 1)
- Bcar1 (BCAR1 scaffold protein, Cas family member)
- Mapk1 (mitogen activated protein kinase 1)
- Exoc7 (exocyst complex component 7)
- Hes5 (hes family bHLH transcription factor 5)
- Ctnnb1 (catenin beta 1)
- Raf1 (Raf-1 proto-oncogene, serine/threonine kinase)
- Prkcz (protein kinase C, zeta)
- Dlg1 (discs large MAGUK scaffold protein 1)
- Arpc2 (actin related protein 2/3 complex, subunit 2)
- Cbl (Cbl proto-oncogene)
- Septin2 (septin 2)
- Actr3 (actin related protein 3)
- Pax6 (paired box 6)
- Cdc42bpa (CDC42 binding protein kinase alpha)
- Arpc3 (actin related protein 2/3 complex, subunit 3)
- Pak1 (p21 (RAC1) activated kinase 1)
- Mtor (mechanistic target of rapamycin kinase)
- Mapk14 (mitogen activated protein kinase 14)
- Cdh1 (cadherin 1)
- Enah (ENAH, actin regulator)
- Braf (B-Raf proto-oncogene, serine/threonine kinase)
- Vav2 (vav guanine nucleotide exchange factor 2)
- Mapk9 (mitogen-activated protein kinase 9)
- Cfl1 (cofilin 1)
- Limk1 (LIM domain kinase 1)
- Map2k4 (mitogen activated protein kinase kinase 4)
- Mapk8 (mitogen-activated protein kinase 8)
- Arpc1b (actin related protein 2/3 complex, subunit 1B)
- F2rl2 (coagulation factor II (thrombin) receptor-like 2)
- Tiam1 (TIAM Rac1 associated GEF 1)
- Apc (APC regulator of WNT signaling pathway)
- Map2k7 (mitogen activated protein kinase kinase 7)
- Arhgef6 (Rac/Cdc42 guanine nucleotide exchange factor 6)
- Limk2 (LIM domain kinase 2)
- Myl2 (myosin light chain 2)
- Actr2 (actin related protein 2)
- Pik3r1 (phosphoinositide-3-kinase regulatory subunit 1)
- Tnk2 (tyrosine kinase, non-receptor, 2)
- Iqgap1 (IQ motif containing GTPase activating protein 1)
- Map2k6 (mitogen-activated protein kinase kinase 6)
- Eps8 (EGFR pathway substrate 8, signaling adaptor)
- Map3k11 (mitogen-activated protein kinase kinase kinase 11)
- Iqgap3 (IQ motif containing GTPase activating protein 3)
- Arhgef7 (Rho guanine nucleotide exchange factor 7)
- Yes1 (YES proto-oncogene 1, Src family tyrosine kinase)
- Pard6a (par-6 family cell polarity regulator alpha)
- Prkce (protein kinase C, epsilon)
- Rac1 (Rac family small GTPase 1)
- Diaph3 (diaphanous-related formin 3)
- Atf2 (activating transcription factor 2)
- Jun (Jun proto-oncogene, AP-1 transcription factor subunit)
- Gsk3b (glycogen synthase kinase 3 beta)
- Arpc4 (actin related protein 2/3 complex, subunit 4)
- Mapk3 (mitogen activated protein kinase 3)
- Hras (HRas proto-oncogene, GTPase)
- Src (SRC proto-oncogene, non-receptor tyrosine kinase)
- Pak2 (p21 (RAC1) activated kinase 2)
- Baiap2 (BAR/IMD domain containing adaptor protein 2)
- Map3k1 (mitogen-activated protein kinase kinase kinase 1)
- Map2k3 (mitogen activated protein kinase kinase 3)
